Organism: Homo sapiens
Source: DSigDB
Evidence: text mining of abstracts

Genes named with it (2):
- MINDY3 (MINDY lysine 48 deubiquitinase 3): PMID 21673129, 23620653, 23782868, 23430679, 20868340, 24090602
- RHO (rhodopsin): PMID 21673129, 21223530, 21051705, 19907031, 20842519, 22672048

Compound: dorzolamide
